Structure: larval dorsal pharyngeal gustatory receptor neuron DP4
Species: Drosophila melanogaster
Database: Alliance of Genome Resources curated wild-type expression
Description: Gustatory receptor neuron of the larval dorsal pharyngeal sense organ (Choi et al., 2016). There is one of these cells per hemisphere and it expresses Gr43a (Choi et al., 2016). This neuron projects to the subesophageal ganglion (Choi et al., 2016).
Identifier: FBbt:00047433
Synonyms: GRN DP4; larval gustatory receptor neuron of the epiphysis DP4
Parent terms: is a larval gustatory receptor neuron of the dorsal pharyngeal sense organ

Genes expressed here (1):
- Gr43a (Gustatory receptor 43a): (third instar larval stage, in situ reporter) PMID:27486388
